GO0001533 cornified envelope
Mus musculus, miEAA, miRWalk GO mature

microRNAs (3):
mmu-miR-124-3p, mmu-miR-15a-5p, mmu-miR-425-5p
